ZNF623 (zinc finger protein 623)
Homo sapiens, ChEA3 tissue library, circulatory

Content: genes co-expressed with the factor in samples of this tissue

Co-expressed genes (300):
OTUD7B, ZNF426, TNKS, ASB7, ZNF543, ZNF252P, MGA, ZNF354C, ZFX, SOCS6, SLC35F5, ATP7A, ZNF451, ZNF772, EXOC8, ITPRIPL2, ZNF557, ZNF490, CMTR2, MTMR9, SUDS3, POLR2M, UBR2, CDK13, ZSCAN29,
AKAP10, ZBTB34, ZNF234, KBTBD7, RP11-176H8.1, GOLGA3, ZYG11B, ZNF790, ZNF460, ZNF518B, ZFP90, ZNF418, ZBTB6, ZNF250, GDAP2, RLIM, STAM2, ACOX1, KLHL28, USP9X, PRR14L, STRN3, MIB1, EPS15, ZNF236,
KDM5A, SLC39A9, POMK, ZZZ3, FBXW7, CUL5, RAB3GAP2, NBAS, SLC30A6, ZNF841, HACE1, ZNF614, SBNO1, POLI, SPG11, ZSCAN12, VCPIP1, ZNF717, NMNAT1, TULP4, ATL3, DOP1A, TASOR, BIRC6, TRAPPC8,
APPBP2, ANKRD13C, ZDBF2, ZNF805, MYO9A, ZNF225, KLHL11, HCFC2, PIK3C3, ARHGAP12, PEX13, CARNMT1, CHD6, METTL15, CCNT1, SLX4IP, ZNF501, SMAD4, LONP2, AP004289.1, S100PBP, ZNF24, KLHL9, ACAP2, MED23,
DMXL1, KLHDC10, UBR5, RP11-631M21.7, REST, SLC25A51, FBXW11, MFAP3, SDE2, AMFR, ZNF654, TMEM260, ZNF773, SLC4A7, FBXL4, CSNK1G3, AC003989.4, ULK4, TMEM64, MAGI3, ZNF780B, LRP6, NADK2, SPTBN1, ZNF224,
TAS2R50, PLEKHM3, TTC21B, UBE4A, ZNF329, HECTD1, MED13, DNAJC16, STAG1, ACVR2A, RBM22P4, ANKIB1, FER, ZNF652, ZNF606, TMEM184C, MCPH1, LMBRD2, MEX3C, MORC3, ZNF124, STXBP4, KCNIP4, STMN4, FAN1,
PTPN4, SEPSECS, CTD-2245F17.3, NPHP3, SPAST, CAND1, INTS2, RPS6KC1, STXBP5, COX5BP3, ATG2B, TTC39B, RAP2B, AVIL, VPS13B, ZNF780A, ZNF649, EDEM3, RP11-252A24.2, RP11-5N19.3, MDM2, ZNF555, RYK, UBE2CP1, UBR1,
RP11-17E4.1, FOXK1, GPATCH2, ZNF570, ZNF507, ATP6V0A2, RIC1, MIER3, INPP5B, B3GALNT2, TMX2P1, RAP2A, TRIM23, KATNAL1, WNK3, OR2C3, ZBTB11, ARHGAP42, ATG14, UBA6, NCOA3, RP11-214J9.1, ZNF568, RP11-113D6.10, IRGQ,
RP11-673D15.8, NUGGC, SETX, FNDC3B, ZNF264, RO60, RP11-486G15.1, RP11-317B17.4, TOGARAM1, AC007312.3, AGGF1, PYGO1, ARIH1, AVL9, ZNF229, ZNF12, RP11-39E3.5, CACUL1, DPYSL2, TMED8, ZNF285, BLTP1, ZNF41, THADA, MAN1A2,
USP24, SP3, PALS2, PARG, TOR1AIP2, RP11-239C9.1, PCDHGB4, ARFGEF2, ATE1, TBCEL, DPYD, ANGEL2, SOCS4, SPICE1, ZBED6, ZNF516, GPRASP3, RP11-674I16.1, DDX6, PRKD3, ZNF286A, TCEANC, TSPAN31, LRIG2, ZRANB1,
TMED2, ERCC6L2, FTH1P24, TNKS2, MOCS3, SLC10A1, NDUFA9P1, CHIC1, WDFY3, EFCAB12, KLHL42, PAPOLG, SYT16, ZFP62, FAM120C, RP11-603K19.1, DHTKD1, SMG1P6, RP11-98J23.2, ZNF639, SMAD5, FARP2, ZNF799, CBX3P3, RP11-289A15.1,
RP11-169K17.2, GPR180, RGS17, NT5DC3, CLASP1, LIN54, LMTK2, MCM9, CEP120, ZNF765, SLC60A2, DENND4C, RPS3P2, ZNF776, SLC1A6, SEL1L, AC003989.3, YBX1P3, GOLM2, PPP1R12A, RC3H2, ATF2, CEP44, METTL21EP, ITCH
